miRNA-mediated gene silencing by inhibition of translation
Xenopus tropicalis, Gene Ontology annotations

An RNA interference pathway in which microRNAs (miRNAs) block the translation of target mRNAs into proteins. Once incorporated into a RNA-induced silencing complex (RISC), a miRNA will typically mediate repression of translation if the miRNA imperfectly base-pairs with the 3' untranslated regions of target mRNAs.

Identifier: GO:0035278
Synonyms: down regulation of translation involved in gene silencing by miRNA; down-regulation of translation involved in gene silencing by miRNA; downregulation of translation involved in gene silencing by miRNA; gene silencing by miRNA, negative regulation of translation; miRNA mediated inhibition of translation; negative regulation of translation involved in gene silencing by microRNA
Parent terms: is a negative regulation of translation; is a miRNA-mediated post-transcriptional gene silencing
Aspect: biological process
Evidence codes: IEA electronic annotation; ISS sequence or structural similarity

Genes annotated directly (4):
- ago2 (argonaute 2, RISC catalytic component): acts upstream of or within, ISS; IEA
- ago3 (argonaute 3, RISC catalytic component): acts upstream of or within, IEA
- ago4 (argonaute 4, RISC catalytic component): acts upstream of or within, IEA
- ddx6 (DEAD-box helicase 6): acts upstream of positive effect, ISS
